Organism: Homo sapiens
Source: Harmonizome dataset GO Cellular Component Annotations 2015
Set type: cellular component

Genes (2):
EXT2, UGT3A1

Gene list: udp-n-acetylglucosamine transferase complex
A multienzyme, heterooligomeric complex involved in dolichyl-linked oligosaccharide synthesis. In yeast the complex is composed of Alg7p, which catalyzes the first step (GlcNAc1-PP-Dol from dolichol-phosphate and UDP-GlcNAc), and Alg13p plus Alg14p, the catalytic and anchoring subunits respectively, which together catalyze the second step (GlcNAc2-PP-dolichol from GlcNAc1-PP-Dol and UDP-GlcNAc) of dolichyl-linked oligosaccharide synthesis. (Gene Ontology, GO_0043541)
Link: http://amigo.geneontology.org/amigo/term/GO:0043541
